Monocyte, Fetal kidney (part 2 of 2)
Homo sapiens, CellMarker 2.0

Cell Ontology: CL:0000576
Papers: Single-cell transcriptomes from human kidneys reveal the cellular identity of renal tumors. Science (New York, N.Y.) 2018 (PMID 30093597)
Tissue: Fetal kidney
Condition: normal

Marker genes, continued:
- SH2B2: single-cell sequencing (PMID 30093597)
- PGD: single-cell sequencing (PMID 30093597)
- SLC2A6: single-cell sequencing (PMID 30093597)
- C3orf86P: reported as LINC00694; single-cell sequencing (PMID 30093597)
- CAPG: single-cell sequencing (PMID 30093597)
- TM2D3: single-cell sequencing (PMID 30093597)
- EBLN2 (endogenous Bornavirus like nucleoprotein 2): single-cell sequencing (PMID 30093597)
- PLXDC2: single-cell sequencing (PMID 30093597)
- PSAP: single-cell sequencing (PMID 30093597)
- MCEMP1: single-cell sequencing (PMID 30093597)
- JAK1: single-cell sequencing (PMID 30093597)
- RAB31: single-cell sequencing (PMID 30093597)
- VMP1: single-cell sequencing (PMID 30093597)
- POLR2J: single-cell sequencing (PMID 30093597)
- RAC2: single-cell sequencing (PMID 30093597)
- TLR4: single-cell sequencing (PMID 30093597)
- GLIPR2: single-cell sequencing (PMID 30093597)
- LILRA1: single-cell sequencing (PMID 30093597)
- HIF1A: single-cell sequencing (PMID 30093597)
- GAPT (GRB2 binding adaptor protein, transmembrane): single-cell sequencing (PMID 30093597)
- NFKBID: single-cell sequencing (PMID 30093597)
- RGS2: single-cell sequencing (PMID 30093597)
- RALGDS: single-cell sequencing (PMID 30093597)
- MYADM (myeloid associated differentiation marker): single-cell sequencing (PMID 30093597)
- GIMAP4: single-cell sequencing (PMID 30093597)
- IL1RN: single-cell sequencing (PMID 30093597)
- STEAP4 (STEAP4 metalloreductase): single-cell sequencing (PMID 30093597)
- CLEC4E: single-cell sequencing (PMID 30093597)
- OSM: single-cell sequencing (PMID 30093597)
- CSRNP1: single-cell sequencing (PMID 30093597)
- RNF13: single-cell sequencing (PMID 30093597)
- CCL3L3: single-cell sequencing (PMID 30093597)
- STX11: single-cell sequencing (PMID 30093597)
- MAPKAPK3: single-cell sequencing (PMID 30093597)
- HCK: single-cell sequencing (PMID 30093597)
- FMNL1: single-cell sequencing (PMID 30093597)
- AZI2: single-cell sequencing (PMID 30093597)
- SQOR: reported as SQRDL; single-cell sequencing (PMID 30093597)
- SKIL: single-cell sequencing (PMID 30093597)
- MT-ND4L: single-cell sequencing (PMID 30093597)
- ERP44: single-cell sequencing (PMID 30093597)
- FKBP8: single-cell sequencing (PMID 30093597)
- NDUFA13: single-cell sequencing (PMID 30093597)
- NDUFS6: single-cell sequencing (PMID 30093597)
- GMFG: single-cell sequencing (PMID 30093597)
- CMTM6: single-cell sequencing (PMID 30093597)
- OLIG1: single-cell sequencing (PMID 30093597)
- SORL1: single-cell sequencing (PMID 30093597)
- CD37: single-cell sequencing (PMID 30093597)
- CORO1A (coronin 1A): single-cell sequencing (PMID 30093597)
- ATP5MG: reported as ATP5L; single-cell sequencing (PMID 30093597)
- NABP1: single-cell sequencing (PMID 30093597)
- CDA: single-cell sequencing (PMID 30093597)
- PRKCB: single-cell sequencing (PMID 30093597)
- SKP1: single-cell sequencing (PMID 30093597)
- SRA1: single-cell sequencing (PMID 30093597)
- IL1RAP: single-cell sequencing (PMID 30093597)
- COX6B1: single-cell sequencing (PMID 30093597)
- GPSM3: single-cell sequencing (PMID 30093597)
- METTL9: single-cell sequencing (PMID 30093597)
- DOCK5: single-cell sequencing (PMID 30093597)
- GCA: single-cell sequencing (PMID 30093597)
- SIRPB1: single-cell sequencing (PMID 30093597)
- CLEC12A: single-cell sequencing (PMID 30093597)
- DDX3X: single-cell sequencing (PMID 30093597)
- UBE2D1: single-cell sequencing (PMID 30093597)
- LYPD3: single-cell sequencing (PMID 30093597)
- CSF2RA (colony stimulating factor 2 receptor subunit alpha): single-cell sequencing (PMID 30093597)
- MIR22HG: single-cell sequencing (PMID 30093597)
- TOMM7: single-cell sequencing (PMID 30093597)
- GBP2: single-cell sequencing (PMID 30093597)
- WIPF1: single-cell sequencing (PMID 30093597)
- LST1: single-cell sequencing (PMID 30093597)
- CD93: single-cell sequencing (PMID 30093597)
- PNRC1: single-cell sequencing (PMID 30093597)
- SELL: single-cell sequencing (PMID 30093597)
- SLC43A2: single-cell sequencing (PMID 30093597)
- FCER1G (Fc epsilon receptor Ig): single-cell sequencing (PMID 30093597)
- VCL (vinculin): single-cell sequencing (PMID 30093597)
- VPS29: single-cell sequencing (PMID 30093597)
- TNNI2: single-cell sequencing (PMID 30093597)
- ARF5: single-cell sequencing (PMID 30093597)
- RNASE6: single-cell sequencing (PMID 30093597)
- ABTB1: single-cell sequencing (PMID 30093597)
- MAP2K3: single-cell sequencing (PMID 30093597)
- COX17: single-cell sequencing (PMID 30093597)
- SELENOT: reported as SELT; single-cell sequencing (PMID 30093597)
- ERP29: single-cell sequencing (PMID 30093597)
- QSOX1: single-cell sequencing (PMID 30093597)
- ZNG1A: single-cell sequencing (PMID 30093597)
- AGPAT2: single-cell sequencing (PMID 30093597)
- MS4A7: single-cell sequencing (PMID 30093597)
- MYO1G: single-cell sequencing (PMID 30093597)
- ARPC5: single-cell sequencing (PMID 30093597)
- TRMT6: single-cell sequencing (PMID 30093597)
- VASP: single-cell sequencing (PMID 30093597)
- DSE: single-cell sequencing (PMID 30093597)
- RIN3: single-cell sequencing (PMID 30093597)
- RASGRP4 (RAS guanyl releasing protein 4): single-cell sequencing (PMID 30093597)
- TMEM167A: single-cell sequencing (PMID 30093597)
- SYTL1: single-cell sequencing (PMID 30093597)
- OSCAR: single-cell sequencing (PMID 30093597)
- CKAP4: single-cell sequencing (PMID 30093597)
- NUMB: single-cell sequencing (PMID 30093597)
- SAT1: single-cell sequencing (PMID 30093597)
- TYMP (thymidine phosphorylase): single-cell sequencing (PMID 30093597)
- UTF1: single-cell sequencing (PMID 30093597)
- RSL24D1 (ribosomal L24 domain containing 1): single-cell sequencing (PMID 30093597)
- GRINA: single-cell sequencing (PMID 30093597)
- FPR1: single-cell sequencing (PMID 30093597)
- PAK1 (p21 (RAC1) activated kinase 1): single-cell sequencing (PMID 30093597)
- PCDHGA5: single-cell sequencing (PMID 30093597)
- TMBIM4: single-cell sequencing (PMID 30093597)
- ALDOA: single-cell sequencing (PMID 30093597)
- SLCO3A1: single-cell sequencing (PMID 30093597)
- TNFSF13B: single-cell sequencing (PMID 30093597)
- SERPINB6: single-cell sequencing (PMID 30093597)
- HCST: single-cell sequencing (PMID 30093597)
- IL6R: single-cell sequencing (PMID 30093597)
- GRN: single-cell sequencing (PMID 30093597)
- PTGS2: single-cell sequencing (PMID 30093597)
- IFNGR2: single-cell sequencing (PMID 30093597)
- TRIM25: single-cell sequencing (PMID 30093597)
- NCKAP1L: single-cell sequencing (PMID 30093597)
- RNASET2: single-cell sequencing (PMID 30093597)
- DENND3: single-cell sequencing (PMID 30093597)
- CEBPE: single-cell sequencing (PMID 30093597)
- PTGES: single-cell sequencing (PMID 30093597)
- NAMPT: single-cell sequencing (PMID 30093597)
- CPPED1: single-cell sequencing (PMID 30093597)
- PTX3: single-cell sequencing (PMID 30093597)
- CFLAR: single-cell sequencing (PMID 30093597)
- STXBP2: single-cell sequencing (PMID 30093597)
- CRISPLD2: single-cell sequencing (PMID 30093597)
- CEBPB: single-cell sequencing (PMID 30093597)
- DES: single-cell sequencing (PMID 30093597)
- BEST1: single-cell sequencing (PMID 30093597)
- VENTX: single-cell sequencing (PMID 30093597)
- LBR: single-cell sequencing (PMID 30093597)
- SMARCD3: single-cell sequencing (PMID 30093597)
- PSMB7: single-cell sequencing (PMID 30093597)
- OLIG2: single-cell sequencing (PMID 30093597)
- VNN2: single-cell sequencing (PMID 30093597)
- ITGB2: single-cell sequencing (PMID 30093597)
- OAZ1: single-cell sequencing (PMID 30093597)
- NINJ1: single-cell sequencing (PMID 30093597)
- TAF13: single-cell sequencing (PMID 30093597)
- MAN2B1: single-cell sequencing (PMID 30093597)
- HK3: single-cell sequencing (PMID 30093597)
- NDUFA2: single-cell sequencing (PMID 30093597)
- GPR84: single-cell sequencing (PMID 30093597)
- ITGAM: single-cell sequencing (PMID 30093597)
- EVI2A: single-cell sequencing (PMID 30093597)
- PRRX1: single-cell sequencing (PMID 30093597)
- C5AR1: single-cell sequencing (PMID 30093597)
- NEAT1 (nuclear paraspeckle assembly transcript 1): single-cell sequencing (PMID 30093597)
- G0S2: single-cell sequencing (PMID 30093597)
- CALM2: single-cell sequencing (PMID 30093597)
- STX3: single-cell sequencing (PMID 30093597)
- TNFRSF12A: single-cell sequencing (PMID 30093597)
- NLRP3: single-cell sequencing (PMID 30093597)
- CCR1: single-cell sequencing (PMID 30093597)
- USP3: single-cell sequencing (PMID 30093597)
- LILRB2: single-cell sequencing (PMID 30093597)
- CMTM7: single-cell sequencing (PMID 30093597)
- FGR: single-cell sequencing (PMID 30093597)
- GRK3: reported as ADRBK2; single-cell sequencing (PMID 30093597)
- AQP9: single-cell sequencing (PMID 30093597)
- RAE1: single-cell sequencing (PMID 30093597)
- SYN1: single-cell sequencing (PMID 30093597)
- MSN: single-cell sequencing (PMID 30093597)
- BLVRB: single-cell sequencing (PMID 30093597)
- AHNAK: single-cell sequencing (PMID 30093597)
- ANXA5: single-cell sequencing (PMID 30093597)
- HSD17B11: single-cell sequencing (PMID 30093597)
- GNG5: single-cell sequencing (PMID 30093597)
- DPH3: single-cell sequencing (PMID 30093597)
- NCF1: single-cell sequencing (PMID 30093597)
- PKN1: single-cell sequencing (PMID 30093597)
- GK: single-cell sequencing (PMID 30093597)
- CARD19: single-cell sequencing (PMID 30093597)
- HLA-A: single-cell sequencing (PMID 30093597)
- MX2 (MX dynamin like GTPase 2): single-cell sequencing (PMID 30093597)
- CSF3R: single-cell sequencing (PMID 30093597)
- RXRA: single-cell sequencing (PMID 30093597)
- ACSL3: single-cell sequencing (PMID 30093597)
- TKT: single-cell sequencing (PMID 30093597)
- LAMTOR4: single-cell sequencing (PMID 30093597)
- PTP4A1: single-cell sequencing (PMID 30093597)
- CPVL: single-cell sequencing (PMID 30093597)
- CST3: single-cell sequencing (PMID 30093597)
- CYTIP: single-cell sequencing (PMID 30093597)
- FCGR3B: single-cell sequencing (PMID 30093597)
- SP2-AS1: single-cell sequencing (PMID 30093597)
- BRK1: single-cell sequencing (PMID 30093597)
- CASP1: single-cell sequencing (PMID 30093597)
- CACNA2D3: single-cell sequencing (PMID 30093597)
- FGD4 (FYVE, RhoGEF and PH domain containing 4): single-cell sequencing (PMID 30093597)
- CXCL1: single-cell sequencing (PMID 30093597)
- FBXL5: single-cell sequencing (PMID 30093597)
- RAB11FIP1: single-cell sequencing (PMID 30093597)
- MT-CO3: single-cell sequencing (PMID 30093597)
- PGPEP1 (pyroglutamyl-peptidase I): single-cell sequencing (PMID 30093597)
- TIMP1: single-cell sequencing (PMID 30093597)
- HLA-DRB5: single-cell sequencing (PMID 30093597)
- MYO1F: single-cell sequencing (PMID 30093597)
- SNX27: single-cell sequencing (PMID 30093597)
- RAB27A (RAB27A, member RAS oncogene family): single-cell sequencing (PMID 30093597)
- ACAA1: single-cell sequencing (PMID 30093597)
- SERPINB1: single-cell sequencing (PMID 30093597)
- ORM1: single-cell sequencing (PMID 30093597)
- LSP1: single-cell sequencing (PMID 30093597)
- TNIP1: single-cell sequencing (PMID 30093597)
- ITGAX: experiment (PMID 30093597); single-cell sequencing (PMID 30093597)
- PNP: single-cell sequencing (PMID 30093597)
- DNAAF1: single-cell sequencing (PMID 30093597)
- IFNGR1: single-cell sequencing (PMID 30093597)
- ATP13A3: single-cell sequencing (PMID 30093597)
- RGL4 (ral guanine nucleotide dissociation stimulator like 4): single-cell sequencing (PMID 30093597)
- MT-ND4: single-cell sequencing (PMID 30093597)
- CORO2A: single-cell sequencing (PMID 30093597)
- GRPEL1: single-cell sequencing (PMID 30093597)
- PPT1: single-cell sequencing (PMID 30093597)
- CD55: single-cell sequencing (PMID 30093597)
- P2RY13: single-cell sequencing (PMID 30093597)
- UPK3A: single-cell sequencing (PMID 30093597)
- MS4A6A: single-cell sequencing (PMID 30093597)
- ZNF106: single-cell sequencing (PMID 30093597)
- ARHGDIB: single-cell sequencing (PMID 30093597)
- VIM: single-cell sequencing (PMID 30093597)
- PICALM: single-cell sequencing (PMID 30093597)
- HLA-B: single-cell sequencing (PMID 30093597)
- SLU7: single-cell sequencing (PMID 30093597)
- CITED2: single-cell sequencing (PMID 30093597)
- PECAM1: single-cell sequencing (PMID 30093597)
- DMXL2: single-cell sequencing (PMID 30093597)
- CWC25: single-cell sequencing (PMID 30093597)
- IER3: single-cell sequencing (PMID 30093597)
- CDC42EP3: single-cell sequencing (PMID 30093597)
- CKLF (chemokine like factor): single-cell sequencing (PMID 30093597)
- BNIP3L: single-cell sequencing (PMID 30093597)
- NFAM1: single-cell sequencing (PMID 30093597)
- ATG3: single-cell sequencing (PMID 30093597)
- FKBP1A: single-cell sequencing (PMID 30093597)
- USP15: single-cell sequencing (PMID 30093597)
- IL17RA: single-cell sequencing (PMID 30093597)
- HVCN1: single-cell sequencing (PMID 30093597)
- GMIP: single-cell sequencing (PMID 30093597)
- QPCT: single-cell sequencing (PMID 30093597)
- APOBR: single-cell sequencing (PMID 30093597)
- WSB1: single-cell sequencing (PMID 30093597)
- ATP6V0B: single-cell sequencing (PMID 30093597)
- OLR1: single-cell sequencing (PMID 30093597)
- S100A9: single-cell sequencing (PMID 30093597)
- ZNF385A: single-cell sequencing (PMID 30093597)
- TICAM1: single-cell sequencing (PMID 30093597)
- NAIP: single-cell sequencing (PMID 30093597)
- APOBEC3A (apolipoprotein B mRNA editing enzyme catalytic subunit 3A): single-cell sequencing (PMID 30093597)
- CAP1: single-cell sequencing (PMID 30093597)
- PTPN6: single-cell sequencing (PMID 30093597)
- ATG16L2: single-cell sequencing (PMID 30093597)
- FFAR2: single-cell sequencing (PMID 30093597)
- SOD2: single-cell sequencing (PMID 30093597)
- SLC2A3: single-cell sequencing (PMID 30093597)
- CRIP1: single-cell sequencing (PMID 30093597)
- CD4: single-cell sequencing (PMID 30093597)
- LILRA5: single-cell sequencing (PMID 30093597)
- CLEC5A: single-cell sequencing (PMID 30093597)
- GLRX: single-cell sequencing (PMID 30093597)
- ASGR2: single-cell sequencing (PMID 30093597)
- TLCD2 (TLC domain containing 2): single-cell sequencing (PMID 30093597)
- HEBP2: single-cell sequencing (PMID 30093597)
- SPAG9 (sperm associated antigen 9): single-cell sequencing (PMID 30093597)
- CD83: single-cell sequencing (PMID 30093597)
- VNN3P: reported as VNN3; single-cell sequencing (PMID 30093597)
- GPX1: single-cell sequencing (PMID 30093597)
- GNB2: single-cell sequencing (PMID 30093597)
- DUSP6: single-cell sequencing (PMID 30093597)
- ARPC3: single-cell sequencing (PMID 30093597)
- VCAN: single-cell sequencing (PMID 30093597)
- CALHM6: reported as FAM26F; single-cell sequencing (PMID 30093597)
- FCAR (Fc alpha receptor): single-cell sequencing (PMID 30093597)
- NCF2: single-cell sequencing (PMID 30093597)
- S100A6 (S100 calcium binding protein A6): single-cell sequencing (PMID 30093597)
- NADK: single-cell sequencing (PMID 30093597)
- ACTN1 (actinin alpha 1): single-cell sequencing (PMID 30093597)
- ADAM17: single-cell sequencing (PMID 30093597)
- TAGLN2: single-cell sequencing (PMID 30093597)
- VSIR: reported as C10orf54; single-cell sequencing (PMID 30093597)
- JUND: single-cell sequencing (PMID 30093597)
- AHR: single-cell sequencing (PMID 30093597)
- PTPRC: single-cell sequencing (PMID 30093597)
- CYBA: single-cell sequencing (PMID 30093597)
- FOSB (FosB proto-oncogene, AP-1 transcription factor subunit): single-cell sequencing (PMID 30093597)
- COX8A: single-cell sequencing (PMID 30093597)
- CIMAP1B: single-cell sequencing (PMID 30093597)
- EMP3: single-cell sequencing (PMID 30093597)
- NUP98: single-cell sequencing (PMID 30093597)
- PLSCR1: single-cell sequencing (PMID 30093597)
- NICOL1: single-cell sequencing (PMID 30093597)
- TNFRSF8: single-cell sequencing (PMID 30093597)
- MT-ND5: single-cell sequencing (PMID 30093597)
- EIF1B: single-cell sequencing (PMID 30093597)
- USP10: single-cell sequencing (PMID 30093597)
- ATF1: single-cell sequencing (PMID 30093597)
- PELI1: single-cell sequencing (PMID 30093597)
- SEC62: single-cell sequencing (PMID 30093597)
- QKI: single-cell sequencing (PMID 30093597)
- THEMIS2 (thymocyte selection associated family member 2): single-cell sequencing (PMID 30093597)
- RGS10: single-cell sequencing (PMID 30093597)
- CLIC1: single-cell sequencing (PMID 30093597)
- MGAM: single-cell sequencing (PMID 30093597)
- LRRFIP1: single-cell sequencing (PMID 30093597)
- BTG1: single-cell sequencing (PMID 30093597)
- ATP6V1B2: single-cell sequencing (PMID 30093597)
- PTP4A2: single-cell sequencing (PMID 30093597)
- ATP2B1: single-cell sequencing (PMID 30093597)
- ARPC2: single-cell sequencing (PMID 30093597)
- TNFRSF10B: single-cell sequencing (PMID 30093597)
- RNF141: single-cell sequencing (PMID 30093597)
- RAB3D: single-cell sequencing (PMID 30093597)
- TAX1BP1 (Tax1 binding protein 1): single-cell sequencing (PMID 30093597)
- ARLN: single-cell sequencing (PMID 30093597)
- RFLNB (refilin B): reported as FAM101B; single-cell sequencing (PMID 30093597)
- AP1S2: single-cell sequencing (PMID 30093597)
- ATXN7L3: single-cell sequencing (PMID 30093597)
- BAX: single-cell sequencing (PMID 30093597)
- ADGRE1: single-cell sequencing (PMID 30093597)
- CSTA: single-cell sequencing (PMID 30093597)
- VAMP8: single-cell sequencing (PMID 30093597)
- GSTO1 (glutathione S-transferase omega 1): single-cell sequencing (PMID 30093597)
- MYD88: single-cell sequencing (PMID 30093597)
- ANKRD13D (ankyrin repeat domain 13D): single-cell sequencing (PMID 30093597)
- APLP2 (amyloid beta precursor like protein 2): single-cell sequencing (PMID 30093597)
- VIPR1: single-cell sequencing (PMID 30093597)
- CES1: single-cell sequencing (PMID 30093597)
- MCRIP2: reported as FAM195A; single-cell sequencing (PMID 30093597)
- SNX2 (sorting nexin 2): single-cell sequencing (PMID 30093597)
- ANXA11: single-cell sequencing (PMID 30093597)
- SCO2: single-cell sequencing (PMID 30093597)
- TMEM59: single-cell sequencing (PMID 30093597)
- GRB2: single-cell sequencing (PMID 30093597)
- IL10RB-DT: reported as IL10RB-AS1; single-cell sequencing (PMID 30093597)
- FCGR1A: single-cell sequencing (PMID 30093597)
- RIPK2: single-cell sequencing (PMID 30093597)
- HPSE: single-cell sequencing (PMID 30093597)
- TMEM91: single-cell sequencing (PMID 30093597)
- SCIMP: single-cell sequencing (PMID 30093597)
- WARS1 (tryptophanyl-tRNA synthetase 1): reported as WARS; single-cell sequencing (PMID 30093597)
- PROK2: single-cell sequencing (PMID 30093597)
- PHLDA2 (pleckstrin homology like domain family A member 2): single-cell sequencing (PMID 30093597)
- SMCO4 (single-pass membrane protein with coiled-coil domains 4): single-cell sequencing (PMID 30093597)
- ADAM8: single-cell sequencing (PMID 30093597)
- DDX60L: single-cell sequencing (PMID 30093597)
- CXCL3: single-cell sequencing (PMID 30093597)
- NUDT16: single-cell sequencing (PMID 30093597)
- LYST: single-cell sequencing (PMID 30093597)
- S100A10 (S100 calcium binding protein A10): single-cell sequencing (PMID 30093597)
- KRT23: single-cell sequencing (PMID 30093597)
- BCL6 (BCL6 transcription repressor): single-cell sequencing (PMID 30093597)
- MTF1: single-cell sequencing (PMID 30093597)
- NDUFS7: single-cell sequencing (PMID 30093597)
- MID1IP1 (MID1 interacting protein 1): single-cell sequencing (PMID 30093597)
- TBC1D8: single-cell sequencing (PMID 30093597)
- RAP1B: single-cell sequencing (PMID 30093597)
- ZNRD2: reported as SSSCA1; single-cell sequencing (PMID 30093597)
- LDLR: single-cell sequencing (PMID 30093597)
- SNX10: single-cell sequencing (PMID 30093597)
- SELENOK: reported as SELK; single-cell sequencing (PMID 30093597)
- ATP6V0E1: single-cell sequencing (PMID 30093597)
- EEIG2: single-cell sequencing (PMID 30093597)
- CXCL8: single-cell sequencing (PMID 30093597)
- AIF1: single-cell sequencing (PMID 30093597)
- DUSP1: single-cell sequencing (PMID 30093597)
- TANK: single-cell sequencing (PMID 30093597)
- ESYT2: single-cell sequencing (PMID 30093597)
- PLBD1 (phospholipase B domain containing 1): single-cell sequencing (PMID 30093597)
- BTG2: single-cell sequencing (PMID 30093597)
- METTL22: single-cell sequencing (PMID 30093597)
- POLE4: single-cell sequencing (PMID 30093597)
- PRELID1: single-cell sequencing (PMID 30093597)
- PRR13: single-cell sequencing (PMID 30093597)
- UBE2V2: single-cell sequencing (PMID 30093597)
- NFKBIA: single-cell sequencing (PMID 30093597)
- AIMP1: single-cell sequencing (PMID 30093597)
- SLC7A7: single-cell sequencing (PMID 30093597)
- SERPINA1: single-cell sequencing (PMID 30093597)
- OTUD1: single-cell sequencing (PMID 30093597)
- FOXO3: single-cell sequencing (PMID 30093597)
- S100Z: single-cell sequencing (PMID 30093597)
- FXYD5: single-cell sequencing (PMID 30093597)
- SLA: single-cell sequencing (PMID 30093597)
- CD300E: single-cell sequencing (PMID 30093597)
- HLA-DMA: single-cell sequencing (PMID 30093597)
- PGLS: single-cell sequencing (PMID 30093597)
- MT-ATP6: single-cell sequencing (PMID 30093597)
- CD53: single-cell sequencing (PMID 30093597)
- SEMA4A (semaphorin 4A): single-cell sequencing (PMID 30093597)
- S100A11: single-cell sequencing (PMID 30093597)
- SERP1: single-cell sequencing (PMID 30093597)
- SLC15A3: single-cell sequencing (PMID 30093597)
- LRG1: single-cell sequencing (PMID 30093597)
- LAMP2: single-cell sequencing (PMID 30093597)
- FBP1: single-cell sequencing (PMID 30093597)
- SH3KBP1: single-cell sequencing (PMID 30093597)
- AUP1: single-cell sequencing (PMID 30093597)
- GPBAR1: single-cell sequencing (PMID 30093597)
- TLR2: single-cell sequencing (PMID 30093597)
- LSM6: single-cell sequencing (PMID 30093597)
- COX5A: single-cell sequencing (PMID 30093597)
- SLC24A4: single-cell sequencing (PMID 30093597)
- NBN: single-cell sequencing (PMID 30093597)
- PAFAH1B2: single-cell sequencing (PMID 30093597)
- DGAT2: single-cell sequencing (PMID 30093597)
- BACH1: single-cell sequencing (PMID 30093597)
- UQCR11 (ubiquinol-cytochrome c reductase, complex III subunit XI): single-cell sequencing (PMID 30093597)
- S100A4: single-cell sequencing (PMID 30093597)
- CTDSP1: single-cell sequencing (PMID 30093597)
